# chorismate synthase activity

Organism: Schizosaccharomyces pombe
Source: Gene Ontology annotations
Aspect: molecular function
Evidence codes: IBA biological aspect of ancestor; IEA electronic annotation

Catalysis of the reaction: 5-O-(1-carboxyvinyl)-3-phosphoshikimate = chorismate + phosphate.

Genes annotated directly (1):
- aro2 (chorismate synthase): enables, IEA; IBA

Identifier: GO:0004107
Parent terms: is a carbon-oxygen lyase activity, acting on phosphates
